Organism: Drosophila melanogaster
Source: Alliance of Genome Resources curated wild-type expression

Genes expressed here (5):
- cato (cousin of atonal): (third instar larval stage, RNA in situ) PMID:10772796
- smid (smallminded): (adult stage, in situ reporter) PMID:8788252; (adult stage, in situ reporter) PMID:11077417
- sens (senseless): (third instar larval stage, immunohistochemistry) PMID:10975525
- Gr28b (Gustatory receptor 28b): (adult stage, in situ reporter) PMID:18067151
- ato (atonal): (third instar larval stage, immunohistochemistry) PMID:9716538

Structure: metathoracic femoral chordotonal organ
Chordotonal organ of the adult metathoracic femur. There are three chordotonal organs, located in the ventral chamber near the longitudinal septum. There is on large group, on the ventrolateral side, and two smaller ones in the center of the femur.
Identifier: FBbt:00004438
Parent terms: is a femoral chordotonal organ; part of metathoracic femur
